Organism: Homo sapiens
Source: miEAA, NPInter mature

microRNAs (111):
- hsa-miR-15b-3p
- hsa-miR-3123
- hsa-miR-3143
- hsa-miR-130b-3p
- hsa-miR-96-3p
- hsa-miR-568
- hsa-miR-1202
- hsa-miR-548c-3p
- hsa-miR-454-3p
- hsa-miR-4295
- hsa-miR-105-3p
- hsa-miR-3156-5p
- hsa-miR-1224-3p
- hsa-miR-33a-3p
- hsa-miR-195-3p
- hsa-miR-4256
- hsa-miR-4270
- hsa-miR-559
- hsa-miR-339-3p
- hsa-miR-17-3p
- hsa-miR-500a-3p
- hsa-miR-130a-3p
- hsa-miR-302d-3p
- hsa-miR-1298-5p
- hsa-miR-409-3p
- hsa-miR-200b-3p
- hsa-miR-200a-3p
- hsa-miR-641
- hsa-miR-889-3p
- hsa-miR-4262
- hsa-miR-548i
- hsa-miR-455-3p
- hsa-miR-1270
- hsa-miR-3074-3p
- hsa-miR-526b-3p
- hsa-miR-548b-3p
- hsa-miR-302c-3p
- hsa-miR-2113
- hsa-miR-186-3p
- hsa-miR-495-3p
- hsa-miR-361-3p
- hsa-miR-194-3p
- hsa-miR-150-3p
- hsa-miR-548w
- hsa-miR-106b-3p
- hsa-miR-3185
- hsa-miR-4275
- hsa-miR-138-2-3p
- hsa-miR-517b-3p
- hsa-miR-3065-3p
- hsa-miR-335-3p
- hsa-miR-607
- hsa-miR-93-3p
- hsa-miR-142-3p
- hsa-miR-425-3p
- hsa-miR-181c-3p
- hsa-miR-3145-3p
- hsa-miR-16-2-3p
- hsa-miR-205-3p
- hsa-miR-501-3p
- hsa-miR-497-3p
- hsa-miR-4282
- hsa-miR-1261
- hsa-miR-3190-5p
- hsa-miR-301b-3p
- hsa-miR-3194-5p
- hsa-miR-4290
- hsa-miR-214-3p
- hsa-miR-548d-3p
- hsa-miR-539-5p
- hsa-miR-323a-3p
- hsa-miR-548a-5p
- hsa-miR-126-3p
- hsa-miR-629-3p
- hsa-miR-106a-3p
- hsa-miR-532-3p
- hsa-miR-181a-3p
- hsa-miR-581
- hsa-miR-144-3p
- hsa-miR-190a-5p
- hsa-miR-620
- hsa-miR-4263
- hsa-miR-545-3p
- hsa-miR-181b-5p
- hsa-miR-424-3p
- hsa-miR-519d-3p
- hsa-miR-488-3p
- hsa-miR-20a-3p
- hsa-miR-4307
- hsa-miR-16-1-3p
- hsa-miR-664a-3p
- hsa-miR-128-3p
- hsa-miR-7-2-3p
- hsa-miR-302b-3p
- hsa-miR-502-3p
- hsa-miR-323b-3p
- hsa-miR-561-3p
- hsa-miR-4328
- hsa-miR-1322
- hsa-miR-3133
- hsa-miR-301a-3p
- hsa-miR-20b-3p
- hsa-miR-513a-3p
- hsa-miR-1913
- hsa-miR-181d-5p
- hsa-miR-548h-5p
- hsa-miR-548j-5p
- hsa-miR-340-3p
- hsa-miR-576-3p
- hsa-miR-491-3p
- hsa-miR-7-1-3p

microRNA set: B2M
